Organism: Sus scrofa
Source: Gene Ontology annotations
Aspect: biological process
Evidence codes: IBA biological aspect of ancestor; IEA electronic annotation

Genes annotated directly: involved in, IEA (6):
YBX1, LOC102165761, HNRNPD, PAIP1, PABPC1, DHX9

Genes annotated directly: involved in, IBA; IEA (4):
- CSDE1 (cold shock domain containing E1)
- IGF2BP1 (insulin like growth factor 2 mRNA binding protein 1)
- IGF2BP2 (insulin like growth factor 2 mRNA binding protein 2)
- IGF2BP3 (insulin like growth factor 2 mRNA binding protein 3)

GO term: CRD-mediated mRNA stabilization
An mRNA stabilization process in which one or more RNA-binding proteins associate with a sequence in the open reading frame called the coding region instability determinant (CRD).
Identifier: GO:0070934
Synonyms: coding region determinant-mediated mRNA stabilization
Parent terms: is a mRNA stabilization
